Organism: Homo sapiens
Source: Harmonizome dataset DISEASES Experimental Gene-Disease Association Evidence Scores
Set type: disease
Association: gene-disease associations by integrating evidence from experimental studies
Measurement: genetic association by data aggregation from genome-wide association and other genetic association studies

Genes (18):
PCSK7 SIK3 TF TMPRSS6 SRPRB SLC17A3 H2BC11 HFE BTN1A1 CARMIL1 SLC17A1 RSPO3 KLHL13 LUZP2 TRIM38 ARSB GHR SCGN

Set: mineral metabolism disease
An acquired metabolic disease that is characterized by abnormal mineral metabolism. (Human Disease Ontology, DOID_0050032)
